Organism: Homo sapiens
Source: Enrichr library Rare Diseases GeneRIF Gene Lists
Set type: genes associated with a disease
Resource: https://www.ncbi.nlm.nih.gov/gene/about-generif

Genes (194):
TF, TPP1, DNAJC3, EIF4EBP1, GPNMB, NBAS, NTF3, RNF19A, SNCB, GSK3B, MCPH1, FMR1, SNCA, SPTAN1, CXCL8, FBXO32, PARK7, PACRG, HRH3, MAP1LC3A, SLC1A4, MT3, MBP, ADRB2, TUBB4A,
NDP, COMT, UCHL1, SEPTIN4, ATAD3B, IL6, SERPINA3, PDHA1, HDAC6, NLRP3, CSNK2B, MAOA, IGF1, MLC1, FLVCR2, NFKBIA, MMP1, HSP90AB2P, AMPD2, POLG, PDGFB, SPG11, CASP9, COQ2, KLK6,
FKBP1A, CST3, FAS, SUMO1, MIR202, SPP1, MMP3, PPP1R1B, HCRT, TNF, VRK1, CLU, ICAM1, CACNA1A, FGFR3, ETV6, P2RY6, CHMP2B, CASP8, CFH, SEPSECS, NRGN, MFN2, TPPP, NR4A3,
CHCHD2, DBH, FBXO7, OPA1, SIRT2, HTRA2, EXOSC3, TSEN54, NES, MAOB, EIF2AK3, UBB, CLN5, C1QTNF5, SQSTM1, GH1, AMBRA1, LINGO1, STK39, VLDLR, SMN1, TRPV4, TRIM63, TREM2, SHC2,
TBP, FOXO1, SLC18A2, NEFH, RERE, OPTN, CASK, MYD88, NGF, NEFL, TMEM230, ECEL1, SIAH1, PINK1, PITX3, ELAVL1, TIAL1, MORC2, HSPA4, IDI1, ADAR, CRYAB, WDR73, NMD3, PIGA,
BDNF, MAPT, CACNA1C, SNCAIP, LMNB1, IL10, PRNP, YWHAB, PRKCG, GBA1, IL1B, IDI2, CLPB, TGFB1, PMM2, NBR1, FUS, IL1A, DRD1, ABCA8, C9orf72, PPP1R14C, CALB1, PLA2G6, SMN2,
ATAD3C, TMEM106B, PPP2R2B, HSPA8, NTF4, SCN10A, CLN3, GRN, ATXN2, SLC1A2, LEP, STAT3, AR, MMP2, ATXN8OS, NFKB1, GFAP, APOE, PRKN, ATAD3A, LRRK2, ELOVL4, PLP1, SOD1, HNMT,
NDUFAF6, PDYN, SV2C, HCRTR1, MSX1, IAPP, RAB29, GABARAPL1, APTX, GBE1, C3, APP, RARS2, GABARAPL2, MT-ND1, ADH7, ADRB1, PRKDC, GHRL

Gene set: Multiple system atrophy
